Gene set: Top 500 up genes for COVID-19 ARDs vs. non-COVID-19 ARDs for human trachea from GSE163426
Species: Homo sapiens
Database: Enrichr library COVID-19 Related Gene Sets 2021
Study: GSE163426
Set type: gene sets from coronavirus studies: infection signatures, host interactors and screen hits
Resource: https://maayanlab.cloud/covid19/

Genes (483):
CCDC169-SOHLH2, DNAJC5G, TCL1B, SLAMF9, MCF2, ZBTB5, MYL11, ICOS, CRLF2, SULT1E1, TSPAN33, SLC36A3, OR56B4, MSANTD5, ACTC1, FAM168A, OR52N5, FMC1-LUC7L2, CNGB3, PRAP1, RAB44, BTNL2, HIVEP3, H3C3, NNAT,
RTL5, IL3, SYT11, PGAM2, SPDYE11, NPPA, GOLGA8H, LRRC74A, MAGEA10, PTGS1, SLC12A1, CEMIP, DEFA1B, RANGRF, CIP2A, INSC, OR2T5, BNIP1, IL17F, MMP24, FUT4, BTBD18, TGM3, NAP1L5, PPIAL4E,
HSPE1-MOB4, LRRC55, LY75-CD302, TSSK3, TKTL1, PDIA2, TMEM102, PPIAL4F, EIF3CL, VSTM1, KLRF1, FSCN3, CATSPERQ, RLBP1, OR1L6, RHD, TMEM144, GPR42, SLC18A2, PLCB3, ARMH2, FAHD2A, LDHAL6B, RIOX1, KCND1,
CLPS, MTCL3, ALG10, KCTD4, TOE1, RPA4, PDYN, SPDYE8, FAM117B, FAM156B, CCM2L, SERINC4, ASB14, PTGDR2, AOC1, DPRX, SPATC1, LRRC24, HLA-G, MBIP, NLGN3, GIMAP1-GIMAP5, KCNK13, LIPK, CLEC6A,
SEC14L6, TEX55, CCN4, TMPPE, CLCN5, IL26, ANGPTL6, H2AC12, ZNF555, OXGR1, ARPIN-AP3S2, MSMP, TNFRSF10D, LGALS12, RD3L, SAA4, AANAT, MARS2, FZD1, CTHRC1, ASPHD2, CCIN, HSFX3, RPIA, OLFM4,
CT45A7, GGN, CDKN2AIP, KTI12, MRC2, MTFP1, CCL19, DCST2, HCRT, DRICH1, H1-6, UTP14C, HSPB9, GPC4, SLC46A2, TMEM210, ARRDC5, TIGD6, ST6GAL2, ZNF182, SH2D5, HTR2B, DDX53, POLR1H, HPCA,
ANKRD61, RNF25, SIK1B, IPO9, TNFSF12-TNFSF13, TAS2R60, NDUFC2-KCTD14, H2AB2, ZNF844, ELANE, SLC25A27, KBTBD8, ANKRD34B, PGA5, CAMKK1, ISL2, SLC10A1, PEDS1-UBE2V1, DEFA4, GSDME, STARD6, GPHA2, IL22, URGCP-MRPS24, CTSG,
VPREB3, PET117, CD180, GATA1, INSL5, ATG4C, ERVFRD-1, G6PC1, HCCS, TNNI3K, ISY1-RAB43, SAXO1, ARPC4-TTLL3, OR52K2, TOMT, SERPIND1, REC114, TMPRSS11D, SPON1, CELA2A, GCSAM, GET1-SH3BGR, H2AC7, LSMEM2, MPC1L,
LOXL4, ZPBP2, CLEC3B, CCL27, LYSMD4, MSS51, PIWIL4, HTR7, GRIK1, DOLK, CENPA, BNIP5, SLC5A4, NT5C1B-RDH14, CDK3, LOC102723996, CALML5, NODAL, SEBOX, NKRF, ACMSD, RRAGB, PIGY, EDN2, B3GALT2,
SLC2A12, IFNG, ZFPM1, LIMS4, ZCCHC18, HSFY1, AZU1, LRRC3, CSNK1A1L, FCER1A, OR2T35, SPDYE5, KCNE5, PCDHGC5, NHEJ1, ADRB3, TAS2R19, UTS2, OCLN, GARIN4, ZNF275, TAAR1, GPR21, DUSP21, ZNF878,
CHRND, DDI2, TIMM22, ULBP1, CKLF-CMTM1, NUDT11, CCL21, BEND2, SPDYE6, KCNS1, OLFML3, DDN, LY6G6C, H2AC15, CCL24, PPP4R4, FAM209B, KIAA0319, OVOL3, OR2T4, GPR87, MIP, WASF3, SPMIP1, SOFU1,
VSTM2A, PGAM4, LAIR2, RHCE, PDCD1LG2, ASIC3, CHURC1-FNTB, APOBEC2, MTRNR2L3, CKM, MCCD1, TMEM89, DUS4L-BCAP29, SHLD3, HIGD1B, NPIPB9, FDCSP, CGB1, SHOC1, SHBG, ZNF41, TPTEP2-CSNK1E, OR4E1, CD109, TBP,
SYT10, DCSTAMP, RIMBP3, PPIAL4H, CFC1B, TRERF1, IL17A, TBC1D22B, OR10P1, PDXP, KCNJ13, PRKCQ, OR4C46, AMY1C, KCNH4, ZNF449, TESK2, CORO7-PAM16, TMEM272, GCNA, NANP, PTGR2, ZBTB33, LYPD4, PLA2G12B,
PTGES3L-AARSD1, SFRP4, SETSIP, TFPI2, TEX38, GABRR2, MTMR8, MYO18A, CXCL9, KLRC3, AGAP6, CTXND2, TNFSF11, PSKH1, B3GLCT, STUM, FOXD4, LIMS3, GPR3, TBC1D3G, TNFSF18, DPPA5, GOLGA8T, SSTR3, TENT4B,
H3-5, FCRLA, KRT86, MAP1LC3B2, MYBPC3, P2RY2, CD1B, P2RY14, CLEC12B, F8A3, CAPNS2, ELFN1, PIK3R6, COQ2, GPR22, HHIPL1, SEMA7A, ARSH, P2RY4, ASCL2, COL13A1, OR5B21, ZFYVE1, NPBWR2, SYPL2,
SPDYE2B, SLC22A14, CMA1, HDX, ITLN1, LIN37, IQCF2, TICAM2, GPR52, SACS, RNF151, SH2D1B, FAM236A, CD1C, SPATA20, NUTM2F, DCLRE1B, FRMD7, XKR7, CDY2A, DCAF4L1, CIMAP1A, GRK7, PAMR1, IZUMO4,
APOM, CIB3, SERPINA11, TAF9B, PRAC1, PLET1, TAS2R30, TMEM81, CYB561D2, SSX7, OR2B2, SMIM38, ZBED4, GJB4, CLIC3, KDR, NBPF12, TMEM72, SPTBN5, CDH19, NID1, CNRIP1, GRPR, RGS16, OR10V1,
SPDYE4, TOMM20L, OR2AE1, NUPR2, MUC21, UGT2A2, CXCR6, XRCC3, B3GAT2, PRPH2, CEMP1, TMEM132D, SSX2, R3HDML, GPRC5D, FAM184B, CCN1, ATP1B4, SMR3A, LYPD8, VASN, HLA-DOB, GOLGA7B, TLDC2, PPAN-P2RY11,
ABCF2-H2BK1, TAS2R43, OR52M1, COX6A2, TSPO2, IPPK, LMAN1L, DKK2, UCN, SLC5A3, SLC10A2, MAGEB10, CHST2, AVPR2, ANKRD50, SPRR1A, USP17L15, ZNF503, NME1-NME2, PTTG1, CLEC9A, ANKHD1-EIF4EBP3, GDF7, MS4A14, PCDHB15,
RUMY2, TIFAB, DEFA1, OR5K2, TMPRSS11B, AOC2, ZNF184, SLC23A2
